VARS2 (Homo sapiens): relations recorded in MSigDB transcription factor motif sets

VARS2 has its expression controlled by ARNT; LEF1; MYC; MYCN.